# Pknox1

Organism: Mus musculus
Source: miEAA, miRTarBase mature

microRNAs (6):
- mmu-miR-129-5p
- mmu-miR-208a-3p
- mmu-miR-208a-5p
- mmu-miR-208b-3p
- mmu-miR-3095-5p
- mmu-miR-499-5p
